# Purine ribonucleoside monophosphate biosynthesis

Organism: Homo sapiens
Source: Harmonizome dataset Reactome Pathways 2024
Set type: pathway
Association: protein-pathway associations from curated pathways
Measurement: association by literature curation

Genes (11):
ADSL, ADSS1, ADSS2, ATIC, GART, GMPS, IMPDH1, IMPDH2, PAICS, PFAS, PPAT

Link: https://reactome.org/PathwayBrowser/#/R-HSA-73817
